CRIP3 (Homo sapiens): relations recorded in MSigDB transcription factor motif sets

CRIP3 has its expression controlled by HNF4A; SP1; TCF3.